regulation of translational initiation by eIF2 alpha phosphorylation
Candida albicans SC5314, Gene Ontology annotations

Any process that modulates the frequency, rate or extent of translation initiation in response to stress by the phosphorylation of eIF2 alpha.

Identifier: GO:0010998
Synonyms: eIF2 alpha phosphorylation in response to stress; regulation of translational initiation by eIF2 alpha phosphorylation in response to stress
Parent terms: is a protein phosphorylation; is a regulation of translational initiation in response to stress
Aspect: biological process
Evidence codes: IEA electronic annotation

Genes annotated directly (1):
- GCN2 (serine/threonine-protein kinase): acts upstream of or within, IEA
